GO term: negative regulation of growth
Species: Escherichia coli K-12
Database: Gene Ontology annotations
Description: Any process that stops, prevents or reduces the rate or extent of growth, the increase in size or mass of all or part of an organism.
Identifier: GO:0045926
Synonyms: down regulation of growth; down-regulation of growth; downregulation of growth
Parent terms: is a regulation of growth; is a negative regulation of biological process
Regulates: negatively regulates growth
Child terms with annotated genes: negative regulation of cell growth (7)
Aspect: biological process
Evidence codes: IMP mutant phenotype

Genes annotated directly (2):
- glsA (glutaminase 1): acts upstream of or within, IMP PMID:18459799
- glsB (glutaminase 2): acts upstream of or within, IMP PMID:18459799

Further genes annotated to more specific terms (7):
chpB, mazF, ssnA, ybjN, yhaV, ykfI, yodE
